microRNA set: Rbfox2
Species: Mus musculus
Database: miEAA, TransmiR Transcription factors precursor

microRNAs (371):
mmu-mir-7648 mmu-mir-744 mmu-mir-16-2 mmu-mir-191 mmu-mir-6919 mmu-mir-6992 mmu-mir-7036b mmu-mir-101b mmu-mir-7069 mmu-mir-6904 mmu-mir-7067 mmu-mir-425 mmu-mir-193a mmu-mir-6964 mmu-mir-12180 mmu-mir-3473d mmu-mir-12181 mmu-mir-5136 mmu-mir-3101 mmu-mir-24-2 mmu-mir-3069 mmu-mir-101c mmu-mir-678 mmu-mir-1905 mmu-mir-7231
mmu-mir-7032 mmu-mir-12192 mmu-let-7g mmu-mir-6967-1 mmu-mir-140 mmu-mir-6926 mmu-mir-7081 mmu-mir-7078 mmu-mir-3064 mmu-mir-3960 mmu-mir-664 mmu-mir-5621 mmu-mir-1907 mmu-mir-3068 mmu-mir-7015 mmu-mir-3095 mmu-mir-450b mmu-mir-877 mmu-mir-6896 mmu-mir-6345 mmu-mir-5131 mmu-mir-3535 mmu-mir-148b mmu-mir-450a-2 mmu-mir-7026
mmu-mir-5133 mmu-mir-7019 mmu-mir-6947 mmu-mir-7057 mmu-mir-6236 mmu-mir-706 mmu-mir-3066 mmu-mir-5710 mmu-mir-6909 mmu-mir-7087 mmu-mir-7661 mmu-mir-3113 mmu-mir-701 mmu-mir-3086 mmu-mir-6911 mmu-mir-6371 mmu-mir-7065 mmu-mir-8108 mmu-mir-6897 mmu-mir-12194 mmu-mir-27a mmu-mir-210 mmu-mir-345 mmu-mir-3618 mmu-mir-1930
mmu-mir-6966 mmu-mir-6979 mmu-mir-3112 mmu-mir-30d mmu-mir-219a-1 mmu-mir-7664 mmu-mir-692-2 mmu-mir-27b mmu-mir-1960 mmu-mir-6963 mmu-mir-6946 mmu-mir-7088 mmu-mir-7682 mmu-mir-7036a mmu-mir-320 mmu-mir-19b-1 mmu-mir-5620 mmu-mir-7227 mmu-mir-505 mmu-mir-6994 mmu-mir-7658 mmu-mir-7003 mmu-mir-185 mmu-mir-1934 mmu-mir-7666
mmu-mir-5128 mmu-mir-22 mmu-mir-8116 mmu-mir-12202 mmu-mir-3473g mmu-mir-7667 mmu-mir-339 mmu-mir-7213 mmu-mir-3060 mmu-mir-9769 mmu-mir-1938 mmu-mir-8100 mmu-mir-6516 mmu-mir-1894 mmu-mir-574 mmu-mir-6899 mmu-mir-7033 mmu-mir-7662 mmu-mir-7045 mmu-mir-718 mmu-mir-702 mmu-mir-5619 mmu-mir-6988 mmu-mir-30c-1 mmu-mir-351
mmu-mir-6970 mmu-mir-25 mmu-mir-12185 mmu-mir-1954 mmu-mir-761 mmu-mir-1839 mmu-mir-8104 mmu-mir-6902 mmu-mir-7235 mmu-mir-7039 mmu-mir-12188 mmu-mir-6956 mmu-mir-1947 mmu-mir-5122 mmu-mir-106b mmu-mir-687 mmu-mir-6905 mmu-mir-1943 mmu-mir-692-1 mmu-mir-7116 mmu-mir-92a-1 mmu-mir-5616 mmu-mir-423 mmu-mir-3473e mmu-mir-24-1
mmu-mir-3084-1 mmu-mir-219c mmu-mir-6928 mmu-mir-1192 mmu-mir-7653 mmu-mir-3077 mmu-mir-5132 mmu-mir-5114 mmu-mir-7009 mmu-mir-7017 mmu-mir-677 mmu-mir-1902 mmu-mir-6900 mmu-mir-6967-2 mmu-mir-6995 mmu-mir-8114 mmu-mir-6997 mmu-mir-5123 mmu-mir-6958 mmu-mir-6921 mmu-mir-6933 mmu-mir-688 mmu-mir-6951 mmu-mir-15a mmu-mir-7012
mmu-mir-8101 mmu-mir-6993 mmu-mir-6986 mmu-mir-8106 mmu-mir-7651 mmu-mir-707 mmu-mir-5618 mmu-mir-7034 mmu-mir-18a mmu-mir-697 mmu-mir-7063 mmu-mir-7018 mmu-mir-7016 mmu-mir-5116 mmu-mir-340 mmu-mir-7659 mmu-mir-7079 mmu-mir-6907 mmu-mir-6953 mmu-mir-3082 mmu-mir-6901 mmu-mir-7a-1 mmu-mir-101a mmu-mir-1b mmu-mir-186
mmu-mir-695 mmu-mir-692-3 mmu-mir-301a mmu-mir-6971 mmu-mir-3473c mmu-mir-704 mmu-mir-6931 mmu-mir-6999 mmu-mir-7647 mmu-mir-491 mmu-mir-503 mmu-mir-7091 mmu-mir-1949 mmu-mir-8094 mmu-mir-7655 mmu-mir-693 mmu-mir-7654 mmu-mir-760 mmu-mir-7237 mmu-mir-7071 mmu-mir-763 mmu-mir-6959 mmu-mir-6962 mmu-mir-3083b mmu-mir-7578
mmu-mir-615 mmu-mir-3058 mmu-mir-6418 mmu-mir-6922 mmu-mir-497b mmu-mir-6400 mmu-mir-8093 mmu-mir-3620 mmu-mir-686 mmu-mir-7068 mmu-mir-12191 mmu-mir-16-1 mmu-mir-17 mmu-mir-7650 mmu-mir-7115 mmu-mir-5129 mmu-mir-7075 mmu-mir-322 mmu-mir-7090 mmu-mir-1970c mmu-mir-7219 mmu-mir-5104b mmu-mir-1929 mmu-mir-5130 mmu-mir-7021
mmu-mir-1945 mmu-mir-3094 mmu-mir-7046 mmu-mir-1291 mmu-mir-146b mmu-mir-6403 mmu-mir-7053 mmu-mir-15b mmu-mir-6908 mmu-mir-1843b mmu-mir-709 mmu-mir-6984 mmu-mir-7082 mmu-mir-5100 mmu-mir-3572 mmu-mir-7085 mmu-mir-7665 mmu-mir-7038 mmu-mir-6945 mmu-mir-7020 mmu-mir-7652 mmu-mir-719 mmu-mir-5622 mmu-mir-1967 mmu-mir-7054
mmu-mir-1966 mmu-mir-103-2 mmu-mir-6952 mmu-mir-6935 mmu-mir-207 mmu-mir-1668 mmu-let-7i mmu-mir-7031 mmu-mir-6898 mmu-let-7f-2 mmu-mir-6399 mmu-mir-5709 mmu-mir-1932 mmu-mir-8097 mmu-mir-21a mmu-mir-1892 mmu-mir-8112 mmu-mir-1306 mmu-mir-7671 mmu-mir-6948 mmu-mir-7092 mmu-mir-7077 mmu-mir-7117 mmu-mir-7029 mmu-mir-7670
mmu-mir-20a mmu-mir-7061 mmu-mir-7051 mmu-mir-12197 mmu-mir-6996 mmu-mir-32 mmu-mir-7669 mmu-mir-1982 mmu-mir-1981 mmu-mir-7064 mmu-mir-7663 mmu-mir-450a-1 mmu-mir-5121 mmu-mir-151 mmu-mir-2861 mmu-mir-214 mmu-mir-6407 mmu-mir-23b mmu-mir-30e mmu-mir-8107 mmu-mir-5113 mmu-mir-6374 mmu-mir-5101 mmu-mir-93 mmu-mir-1950
mmu-mir-6916 mmu-mir-7074 mmu-mir-7041 mmu-mir-6942 mmu-mir-5125 mmu-mir-7674 mmu-mir-148a mmu-mir-19a mmu-mir-700 mmu-mir-7024 mmu-mir-6925 mmu-mir-6934 mmu-mir-1946b mmu-mir-6990 mmu-mir-1893 mmu-mir-5615-1 mmu-mir-6910 mmu-mir-1951 mmu-mir-7052 mmu-mir-23a mmu-mir-98 mmu-mir-331 mmu-mir-3109 mmu-mir-3098 mmu-mir-6975
mmu-mir-7008 mmu-mir-6936 mmu-mir-542 mmu-mir-3091 mmu-mir-33 mmu-mir-671 mmu-mir-5627 mmu-mir-199a-2 mmu-mir-107 mmu-mir-12187 mmu-mir-7027 mmu-mir-335 mmu-mir-7083 mmu-mir-3092 mmu-mir-8092 mmu-mir-6920 mmu-mir-7042 mmu-mir-126a mmu-mir-3084-2 mmu-mir-7030 mmu-mir-7675
